Organism: Homo sapiens
Source: Harmonizome dataset GeneRIF Biological Term Annotations
Set type: biological term
Association: gene-biological term associations from literature-supported statements describing functions of genes
Measurement: association by literature curation

Genes (101):
ABCG2, ADGRE5, ADIPOQ, ADM, AKT1, AR, ASPRV1, BAP1, BAX, BCL2L1, BHLHA15, BIRC5, BRCA1, CASP14, CCND1, CD44, CDH1, CDH17, CDK4, CDKN1A, CDKN1B, CDKN1C, CDKN2A, CEBPB, CLDN1,
CNTF, COMT, CTNNB1, DCUN1D1, DICER1, EGFR, EPHB2, ESR2, EZR, FOSB, GDF5, GJB2, GRPR, HDAC1, HES1, HGF, HIF1A, HPSE, ID1, ID2, ID3, IGF1R, IL1B, IL4R, IL6,
ITGB1, IYD, JAK3, KLF5, KRT19, LGR5, LRAT, MAP2K3, MAPK14, MCL1, MIR204, MIR211, MITF, MMP19, MYOD1, NAMPT, NANOG, NANOGP8, NDUFS4, NES, NEWENTRY, NGFR, NOTCH1, NQO1, NTF4,
OSM, PDX1, POU5F1, PPM1D, PRKCD, PTPRH, REG1A, RXRA, SIRT1, SKP2, SLC2A1, SMARCA2, SMARCC1, SMC4, SNAI1, SOX8, SPHK1, STAT1, TGFBR2, TJP1, TNNI2, TP53, UCHL1, UXT, VIM,
WNT1

Set: dedifferentiation
The process in which a specialized structure (cell, tissue or organ) loses structural or functional features that characterize it in the mature organism, or some other relatively stable phase of the organism's life history. Under certain conditions, these structures can revert back to the features of their ancestors. (Gene Ontology, GO_0043696)
